Organism: Homo sapiens
Source: Enrichr library Tabula Sapiens
Set type: marker genes of a cell type
Resource: https://tabula-sapiens-portal.ds.czbiohub.org/

Genes (100):
- RPL7A (ribosomal protein L7a)
- RPS2 (ribosomal protein S2)
- RPL9 (ribosomal protein L9)
- EEF1B2 (eukaryotic translation elongation factor 1 beta 2)
- RPS26 (ribosomal protein S26)
- HSP90AA1 (heat shock protein 90 alpha family class A member 1)
- RPL31 (ribosomal protein L31)
- TMSB10 (thymosin beta 10)
- BTG1 (BTG anti-proliferation factor 1)
- RPS27 (ribosomal protein S27)
- MT-ND4 (mitochondrially encoded NADH dehydrogenase 4)
- RPS18 (ribosomal protein S18)
- RPL3 (ribosomal protein L3)
- RPSA (ribosomal protein SA)
- RPS11 (ribosomal protein S11)
- RPL10A (ribosomal protein L10a)
- RPL6 (ribosomal protein L6)
- RPL38 (ribosomal protein L38)
- RPL5 (ribosomal protein L5)
- RPL32 (ribosomal protein L32)
- RPL28 (ribosomal protein L28)
- RPL27A (ribosomal protein L27a)
- IL7R (interleukin 7 receptor)
- RPL26 (ribosomal protein L26)
- RPS3A (ribosomal protein S3A)
- RPL39 (ribosomal protein L39)
- RPS19 (ribosomal protein S19)
- RPS9 (ribosomal protein S9)
- RPS20 (ribosomal protein S20)
- RPS27A (ribosomal protein S27a)
- RPLP0 (ribosomal protein lateral stalk subunit P0)
- RPL13A (ribosomal protein L13a)
- PTMA (prothymosin alpha)
- MT-CO3 (mitochondrially encoded cytochrome c oxidase III)
- EEF1A1 (eukaryotic translation elongation factor 1 alpha 1)
- RPL37A (ribosomal protein L37a)
- RPS7 (ribosomal protein S7)
- NACA (nascent polypeptide associated complex subunit alpha)
- H3-3B (H3.3 histone B)
- MT-CYB (mitochondrially encoded cytochrome b)
- RPS6 (ribosomal protein S6)
- RPS5 (ribosomal protein S5)
- EIF1 (eukaryotic translation initiation factor 1)
- RPL27 (ribosomal protein L27)
- RPS28 (ribosomal protein S28)
- RPL23A (ribosomal protein L23a)
- RPL37 (ribosomal protein L37)
- KLF2 (KLF transcription factor 2)
- RPS29 (ribosomal protein S29)
- RPLP2 (ribosomal protein lateral stalk subunit P2)
- RPL11 (ribosomal protein L11)
- FTH1 (ferritin heavy chain 1)
- RPL34 (ribosomal protein L34)
- RPLP1 (ribosomal protein lateral stalk subunit P1)
- RPS13 (ribosomal protein S13)
- MT-ND3 (mitochondrially encoded NADH dehydrogenase 3)
- JUN (Jun proto-oncogene, AP-1 transcription factor subunit)
- JUND (JunD proto-oncogene, AP-1 transcription factor subunit)
- B2M (beta-2-microglobulin)
- RPL12 (ribosomal protein L12)
- FAU (FAU ubiquitin like and ribosomal protein S30 fusion)
- RPS8 (ribosomal protein S8)
- RPL30 (ribosomal protein L30)
- RACK1 (receptor for activated C kinase 1)
- CXCR4 (C-X-C motif chemokine receptor 4)
- CD69 (CD69 molecule)
- RPL18A (ribosomal protein L18a)
- RPL15 (ribosomal protein L15)
- RPL8 (ribosomal protein L8)
- RPL18 (ribosomal protein L18)
- TSC22D3 (TSC22 domain family member 3)
- RPS16 (ribosomal protein S16)
- RPS25 (ribosomal protein S25)
- RPL35A (ribosomal protein L35a)
- RPL41 (ribosomal protein L41)
- FTL (ferritin light chain)
- RPL19 (ribosomal protein L19)
- RPL35 (ribosomal protein L35)
- RPL21 (ribosomal protein L21)
- RPL29 (ribosomal protein L29)
- RPS4X (ribosomal protein S4 X-linked)
- TXNIP (thioredoxin interacting protein)
- RPL14 (ribosomal protein L14)
- RPS3 (ribosomal protein S3)
- ZFP36L2 (ZFP36 like 2 zinc finger CCCH-type)
- MT-CO2 (mitochondrially encoded cytochrome c oxidase II)
- RPS21 (ribosomal protein S21)
- RPS14 (ribosomal protein S14)
- RPS15A (ribosomal protein S15a)
- MT-ATP6 (mitochondrially encoded ATP synthase 6)
- MT-CO1 (mitochondrially encoded cytochrome c oxidase I)
- UBA52 (ubiquitin A-52 residue ribosomal protein fusion product 1)
- TPT1 (tumor protein, translationally-controlled 1)
- ACTG1 (actin gamma 1)
- RPS15 (ribosomal protein S15)
- RPS23 (ribosomal protein S23)
- RPS24 (ribosomal protein S24)
- RPL36 (ribosomal protein L36)
- TMSB4X (thymosin beta 4 X-linked)
- FOS (Fos proto-oncogene, AP-1 transcription factor subunit)

Gene set: Lymph Node-cd4-positive, Alpha-Beta Memory T Cell
